# abnormal rib morphology

Organism: Mus musculus
Source: Mouse Genome Informatics, Mammalian Phenotype annotations of single-gene genotypes

any structural anomaly of the bones forming the bony wall of the chest

Genes whose perturbation gives this phenotype (149):
- Acan (aggrecan): Acan<cmd>/Acan<cmd>
- Acvr2b (activin receptor IIB): Acvr2b<tm1Enl>/Acvr2b<tm1Enl> PMID:9242489
- Arl4d (ADP-ribosylation factor-like 4D): Arl4d<tm1a(EUCOMM)Wtsi>/Arl4d<tm1a(EUCOMM)Wtsi>
- Arsb (arylsulfatase B): Arsb<tm1Cptr>/Arsb<tm1Cptr> PMID:8710849
- Atp7a (ATPase, copper transporting, alpha polypeptide): Atp7a<Mo-dp>/Y
- B9d2 (B9 protein domain 2): B9d2<tm1a(EUCOMM)Wtsi>/B9d2<tm1a(EUCOMM)Wtsi>
- Bmal1 (basic helix-loop-helix ARNT like 1): Bmal1<tm1Bra>/Bmal1<tm1Bra> PMID:15739187
- Bmp5 (bone morphogenetic protein 5): Bmp5<se>/Bmp5<se> PMID:7710253
- Brca2 (breast cancer 2, early onset): Brca2<tm1Cbl>/Brca2<tm1Cbl> PMID:9398843
- Brinp3 (bone morphogenetic protein/retinoic acid inducible neural specific 3): Brinp3<em1(IMPC)Ccpcz>/Brinp3<em1(IMPC)Ccpcz>
- Cacna1s (calcium channel, voltage-dependent, L type, alpha 1S subunit): Cacna1s<mdg>/Cacna1s<mdg> PMID:14300095
- can (cartilage anomaly): can/can PMID:5548212
- Cbfb (core binding factor beta): Cbfb<tm2.1Spe>/Cbfb<tm2.1Spe> PMID:16940420; Cbfb<tm1Spe>/Cbfb<tm2.1Spe> PMID:16940420
- Ccn2 (cellular communication network factor 2): Ccn2<tm1Kml>/Ccn2<tm1Kml> PMID:12736220
- Cdkn1c (cyclin dependent kinase inhibitor 1C): Cdkn1c<tm1Kat>/Cdkn1c<+> PMID:19276117
- Cdx1 (caudal type homeobox 1): Cdx1<tm1Pgr>/Cdx1<tm1Pgr> PMID:14660544; Cdx1<tm2Lhn>/Cdx1<tm2Lhn> PMID:17537796
- Cdx2 (caudal type homeobox 2): Cdx2<tm1Fbe>/Cdx2<+> PMID:9052785; Cdx2<tm1Mmt>/Cdx2<+> PMID:10383162
- Chsy1 (chondroitin sulfate synthase 1): Chsy1<tm1Lex>/Chsy1<tm1Lex> PMID:22280990
- Col1a1 (collagen, type I, alpha 1): Col1a1<tm1.1Jcm>/Col1a1<+> PMID:10608859
- Col2a1 (collagen, type II, alpha 1): Col2a1<tm1Prc>/Col2a1<tm1Prc> PMID:11680679
- Col4a2 (collagen, type IV, alpha 2): Col4a2<em1(IMPC)Wtsi>/Col4a2<em1(IMPC)Wtsi>
- Crebbp (CREB binding protein): Crebbp<tm1Sis>/Crebbp<+> PMID:9294190
- Crim1 (cysteine rich transmembrane BMP regulator 1): Crim1<em1(IMPC)Wtsi>/Crim1<em1(IMPC)Wtsi>
- Cst6 (cystatin E/M): Cst6<em1(IMPC)Ccpcz>/Cst6<+>
- Cxxc5 (CXXC finger 5): Cxxc5<tm1Kych>/Cxxc5<tm1Kych> PMID:25633194
- Cyp27b1 (cytochrome P450, family 27, subfamily b, polypeptide 1): Cyp27b1<tm1b(EUCOMM)Hmgu>/Cyp27b1<tm1b(EUCOMM)Hmgu>
- Dcaf15 (DDB1 and CUL4 associated factor 15): Dcaf15<tm1a(EUCOMM)Hmgu>/Dcaf15<tm1a(EUCOMM)Hmgu>
- Derl2 (Der1-like domain family, member 2): Derl2<tm1.2Hpl>/Derl2<tm1.2Hpl> PMID:21220515
- Dh (dominant hemimelia): Dh/Dh<+> PMID:8689588
- Dll3 (delta like canonical Notch ligand 3): Dll3<pu>/Dll3<pu>; Dll3<tm1Rbe>/Dll3<tm1Rbe> PMID:11923214
- Dlx5 (distal-less homeobox 5): Dlx5<tm1Jlr>/Dlx5<tm1Jlr> PMID:10433912
- Dppa4 (developmental pluripotency associated 4): Dppa4<tm1.1Hjf>/Dppa4<tm1.1Hjf> PMID:19332562
- Dscc1 (DNA replication and sister chromatid cohesion 1): Dscc1<tm1a(KOMP)Wtsi>/Dscc1<tm1a(KOMP)Wtsi>
- Dvl2 (dishevelled segment polarity protein 2): Dvl2<tm1Awb>/Dvl2<tm1Awb> PMID:12421720
- Efnb1 (ephrin B1): Efnb1<tm1.1Sor>/Efnb1<tm1.1Sor> PMID:19515977; Efnb1<tm1.1Sor>/Y PMID:19515977
- En1 (engrailed 1): En1<em1Smun>/En1<em1Smun> PMID:33568816
- Enpp1 (ectonucleotide pyrophosphatase/phosphodiesterase 1): Enpp1<em1(IMPC)Ccpcz>/Enpp1<em1(IMPC)Ccpcz>
- Fbn1 (fibrillin 1): Fbn1<tm2Rmz>/Fbn1<tm2Rmz> PMID:10097121; Fbn1<tm3Rmz>/Fbn1<tm3Rmz> PMID:16407178; Fbn1<tm1Hcd>/Fbn1<+> PMID:15254584
- Fbn2 (fibrillin 2): Fbn2<em1(IMPC)Rbrc>/Fbn2<em1(IMPC)Rbrc>
- Fgf18 (fibroblast growth factor 18): Fgf18<tm1Sjt>/Fgf18<tm1Sjt> PMID:11937494; Fgf18<tm1Dor>/Fgf18<tm1Dor> PMID:11937493; Fgf18<tm1Sjt>/Fgf18<tm1Sjt> PMID:20023171
- Fgf23 (fibroblast growth factor 23): Fgf23<tm1Blan>/Fgf23<tm1Blan> PMID:15579309
- Fgfr1 (fibroblast growth factor receptor 1): Fgfr1<tm8.1Sor>/Fgfr1<tm8.1Sor> PMID:26341559
- Fgfr3 (fibroblast growth factor receptor 3): Fgfr3<tm1Dor>/Fgfr3<tm1Dor> PMID:8630492
- Fkbp8 (FK506 binding protein 8): Fkbp8<tm1Kei>/Fkbp8<tm1Kei> PMID:18459960
- Foxc1 (forkhead box C1): Foxc1<ch>/Foxc1<ch>
- Fras1 (Fraser extracellular matrix complex subunit 1): Fras1<bfb>/Fras1<bfb> PMID:24143185
- Fstl1 (follistatin-like 1): Fstl1<tm1.2Mvdh>/Fstl1<tm1.2Mvdh> PMID:21826198; Fstl1<tm1.2Mvdh>/Fstl1<+> PMID:21826198; Fstl1<tm2.1(cre/ERT2)Mvdh>/Fstl1<tm2.1(cre/ERT2)Mvdh> PMID:21826198; 1 more
- Fut8 (fucosyltransferase 8): Fut8<em1(IMPC)Wtsi>/Fut8<em1(IMPC)Wtsi>
- Fuz (fuzzy planar cell polarity protein): Fuz<Gt(OSTGST001398)Lex>/Fuz<Gt(OSTGST001398)Lex> PMID:19767740
- Gdf11 (growth differentiation factor 11): Gdf11<tm1Sjl>/Gdf11<tm1Sjl> PMID:10391213
- Gja1 (gap junction protein, alpha 1): Gja1<tm1Kdr>/Gja1<tm1Kdr> PMID:11076975
- Gnai3 (G protein subunit alpha i3): Gnai3<tm1Lbi>/Gnai3<tm1Lbi> PMID:23236180
- Gsc (goosecoid homeobox): Gsc<tm1Bhr>/Gsc<tm1Bhr> PMID:7555726
- Gy (gyro deletion region): Gy/Y PMID:3460077
- H13 (histocompatibility 13): H13<tm1b(KOMP)Wtsi>/H13<tm1b(KOMP)Wtsi>
- Hes7 (hes family bHLH transcription factor 7): Hes7<tm2.1Dihz>/Hes7<tm2.1Dihz> PMID:22326607; Hes7<tm1Kag>/Hes7<tm2.1Dihz> PMID:22326607; Hes7<tm3.1Dihz>/Hes7<tm3.1Dihz> PMID:22326607; 3 more
- Hoxa11 (homeobox A11): Hoxa11<tm1Ssp>/Hoxa11<+> PMID:7902826
- Hoxa5 (homeobox A5): Hoxa5<tm1Rob>/Hoxa5<tm1Rob> PMID:7901120
- Hoxb (homeobox B cluster): Hoxb<tm1Brd>/Hoxb<tm1Brd> PMID:10885747
- Hoxb6 (homeobox B6): Hoxb6<tm1Mrc>/Hoxb6<tm1Mrc> PMID:7828847
- Hoxb8 (homeobox B8): Hoxb8<tm1.1Jdes>/Hoxb8<tm1.1Jdes> PMID:11311170; Hoxb8<tm1Omm>/Hoxb8<tm1Omm> PMID:14623233; Hoxb8<tm1Jdes>/Hoxb8<tm1Jdes> PMID:10559485
- Hoxc (homeobox C cluster): Hoxc<tm1Nogu>/Hoxc<tm1Nogu> PMID:10753520
- Hoxc8 (homeobox C8): Hoxc8<tm1Phb>/Hoxc8<tm1Phb> PMID:1348969
- Hspg2 (perlecan (heparan sulfate proteoglycan 2)): Hspg2<tm1Ref>/Hspg2<tm1Ref> PMID:12814946
- Idua (iduronidase, alpha-L): Idua<tm1Clk>/Idua<tm1Clk> PMID:9097952
- Ifitm5 (interferon induced transmembrane protein 5): Ifitm5<em1Pmof>/Ifitm5<+> PMID:29174564
- Ift140 (intraflagellar transport 140): Ift140<cauli>/Ift140<cauli> PMID:24009529
- Ift27 (intraflagellar transport 27): Ift27<tm1b(EUCOMM)Hmgu>/Ift27<tm1b(EUCOMM)Hmgu> PMID:25446516
- Ift80 (intraflagellar transport 80): Ift80<Gt(AN0245)Wtsi>/Ift80<Gt(AN0245)Wtsi> PMID:21227999
- Ihh (Indian hedgehog): Ihh<tm1Amc>/Ihh<tm1Amc> PMID:10465785
- Itpk1 (inositol 1,3,4-triphosphate 5/6 kinase): Itpk1<Gt(DTM066)Byg>/Itpk1<Gt(DTM066)Byg> PMID:19482943
- Kl (klotho): Kl<ecalc1>/Kl<ecalc1> PMID:25860694
- Klhl5 (kelch-like 5): Klhl5<tm1b(EUCOMM)Hmgu>/Klhl5<tm1b(EUCOMM)Hmgu>
- Lamtor4 (late endosomal/lysosomal adaptor, MAPK and MTOR activator 4): Lamtor4<em1(IMPC)Ccpcz>/Lamtor4<+>
- Lbr (lamin B receptor): Lbr<Gt(XE569)Byg>/Lbr<Gt(XE569)Byg> PMID:18621876
- Lfng (LFNG O-fucosylpeptide 3-beta-N-acetylglucosaminyltransferase): Lfng<tm1Rjo>/Lfng<tm1Rjo> PMID:19479951; Lfng<tm1Rjo>/Lfng<tm1Rjo> PMID:22095884
- Lmna (lamin A): Lmna<tm1Lgf>/Lmna<+> PMID:16862216
- Lrrk1 (leucine-rich repeat kinase 1): Lrrk1<tm1b(KOMP)Wtsi>/Lrrk1<tm1b(KOMP)Wtsi>
- Marveld3 (MARVEL (membrane-associating) domain containing 3): Marveld3<em1(IMPC)Ccpcz>/Marveld3<em1(IMPC)Ccpcz>
- Mdfi (MyoD family inhibitor): Mdfi<tm1Krt>/Mdfi<tm1Krt> PMID:9799236
- Mesp2 (mesoderm posterior 2): Mesp2<tm10Ysa>/Mesp2<tm10Ysa> PMID:16996494; Mesp2<tm11Ysa>/Mesp2<tm11Ysa> PMID:16996494
- Morc2a (microrchidia 2A): Morc2a<em1(IMPC)Wtsi>/Morc2a<em1(IMPC)Wtsi>
- Mv (malformed vertebrae): Mv/Mv<+> PMID:1180391
- Mybphl (myosin binding protein H-like): Mybphl<tm1b(KOMP)Wtsi>/Mybphl<tm1b(KOMP)Wtsi>
- Myf5 (myogenic factor 5): Myf5<tm1(Pdgfa)Sor>/Myf5<tm1(Pdgfa)Sor> PMID:11060232; Myf5<tm2(Pdgfa)Sor>/Myf5<tm2(Pdgfa)Sor> PMID:11060232
- Myf6 (myogenic factor 6): Myf6<tm1Eno>/Myf6<tm1Eno> PMID:7797078; Myf6<tm1Thbr>/Myf6<tm1Thbr> PMID:7720708; Myf6<tm1Wb>/Myf6<tm1Wb> PMID:7588068
- Myog (myogenin): Myog<tm1Whk>/Myog<tm1Whk> PMID:8393145
- Nabp2 (nucleic acid binding protein 2): Nabp2<tm1.2Kkha>/Nabp2<tm1.2Kkha> PMID:23408915
- Nfe2 (nuclear factor, erythroid derived 2): Nfe2<em1(IMPC)Ccpcz>/Nfe2<+>
- Nipbl (NIPBL cohesin loading factor): Nipbl<tm1.2Hpt>/Nipbl<+> PMID:24700590
- Nkx3-2 (NK3 homeobox 2): Nkx3-2<tm1Bobh>/Nkx3-2<tm1Bobh> PMID:10449756
- Nog (noggin): Nog<tm1Amc>/Nog<+> PMID:16598734
- Nsun2 (NOL1/NOP2/Sun domain family member 2): Nsun2<tm1a(EUCOMM)Wtsi>/Nsun2<tm1a(EUCOMM)Wtsi>
- Ntrk2 (neurotrophic tyrosine kinase, receptor, type 2): Ntrk2<tm1b(EUCOMM)Wtsi>/Ntrk2<+>
- Ostm1 (osteopetrosis associated transmembrane protein 1): Ostm1<om>/Ostm1<om> PMID:23160729
- pad (paddle): pad/pad
- Pax1 (paired box 1): Pax1<tm2Neu>/Pax1<tm2Neu> PMID:10364424
- Pcgf2 (polycomb group ring finger 2): Pcgf2<tm1Hko>/Pcgf2<tm1Hko> PMID:12183370
- Pdgfra (platelet derived growth factor receptor, alpha polypeptide): Pdgfra<tm12.1Sor>/Pdgfra<+> PMID:19217431
- Pds5a (PDS5 cohesin associated factor A): Pds5a<Gt(RRM243)Byg>/Pds5a<Gt(RRM243)Byg> PMID:19412548
- Pgap4 (post-GPI attachment to proteins GalNAc transferase 4): Pgap4<em1Osbir>/Pgap4<em1Osbir> PMID:35151686
- Phc2 (polyhomeotic 2): Phc2<tm1Hko>/Phc2<tm1Hko> PMID:16024804
- Phex (phosphate regulating endopeptidase homolog, X-linked): Phex<Ska1>/Phex<+> PMID:12414538; Phex<Ska1>/Y PMID:12414538
- Phospho1 (phosphatase, orphan 1): Phospho1<m1Jlm>/Phospho1<m1Jlm> PMID:20684022
- Pnn (pinin): Pnn<tm1Sps>/Pnn<tm1Sps> PMID:17654715
- Pnpt1 (polyribonucleotide nucleotidyltransferase 1): Pnpt1<tm1a(KOMP)Wtsi>/Pnpt1<+>
- Postn (periostin, osteoblast specific factor): Postn<tm1Sjc>/Postn<tm1Sjc> PMID:16314533
- Ppp5c (protein phosphatase 5, catalytic subunit): Ppp5c<tm1a(EUCOMM)Wtsi>/Ppp5c<tm1a(EUCOMM)Wtsi>; Ppp5c<tm1a(EUCOMM)Wtsi>/Ppp5c<tm1a(EUCOMM)Wtsi> PMID:24652767
- Prdm14 (PR domain containing 14): Prdm14<tm1b(EUCOMM)Wtsi>/Prdm14<tm1b(EUCOMM)Wtsi>
- Prmt7 (protein arginine N-methyltransferase 7): Prmt7<tm1a(EUCOMM)Wtsi>/Prmt7<tm1a(EUCOMM)Wtsi>
- Psen1 (presenilin 1): Psen1<tm1Hko>/Psen1<tm1Hko> PMID:11262239; Psen1<tm1Shn>/Psen1<tm1Shn> PMID:9160754; Psen1<tm1Shs>/Psen1<tm1Shs> PMID:11262239
- Psip1 (PC4 and SFRS1 interacting protein 1): Psip1<Gt(betageo)1Hgs>/Psip1<Gt(betageo)1Hgs> PMID:16980622
- Ptch1 (patched 1): Ptch1<tm1Zim>/Ptch1<+> PMID:9585239
- Pthlh (parathyroid hormone-like peptide): Pthlh<tm1Hmk>/Pthlh<tm1Hmk> PMID:8314082
- Ror2 (receptor tyrosine kinase-like orphan receptor 2): Ror2<tm1Ymi>/Ror2<tm1Ymi> PMID:10651906
- Rpgrip1l (Rpgrip1-like): Rpgrip1l<tm1a(EUCOMM)Wtsi>/Rpgrip1l<tm1a(EUCOMM)Wtsi>
- Rpl38 (ribosomal protein L38): Rpl38<Rbt>/Rpl38<+> PMID:8995757
- Rundc1 (RUN domain containing 1): Rundc1<tm1b(EUCOMM)Wtsi>/Rundc1<tm1b(EUCOMM)Wtsi>
- Runx2 (runt related transcription factor 2): Runx2<tm1Ldq>/Runx2<tm1Ldq> PMID:15007057
- Ryr1 (ryanodine receptor 1, skeletal muscle): Ryr1<tm1Slh>/Ryr1<tm1Slh> PMID:16284304
- Scs: Scs/Scs; Scs/+
- Sema3a (sema domain, immunoglobulin domain (Ig), short basic domain, secreted, (semaphorin) 3A): Sema3a<tm1Mcf>/Sema3a<tm1Mcf> PMID:8849723
- Shh (sonic hedgehog signaling molecule): Shh<Dsh>/Shh<+> PMID:8270769
- Sik3 (SIK family kinase 3): Sik3<tm1a(EUCOMM)Hmgu>/Sik3<tm1a(EUCOMM)Hmgu>
- Six1 (sine oculis-related homeobox 1): Six1<tm1Mair>/Six1<tm1Mair> PMID:12668636
- Slc29a1 (solute carrier family 29 (nucleoside transporters), member 1): Slc29a1<tm2b(NCOM)Mfgc>/Slc29a1<tm2b(NCOM)Mfgc>
- Slc35a3 (solute carrier family 35 (UDP-N-acetylglucosamine (UDP-GlcNAc) transporter), member 3): Slc35a3<em1Tfric>/Slc35a3<em1Tfric> PMID:37053259
- Smad3 (SMAD family member 3): Smad3<tm1Xfw>/Smad3<tm1Xfw> PMID:10082515; Smad3<tm1Cxd>/Smad3<tm1Cxd> PMID:11285272
- Smpd3 (sphingomyelin phosphodiesterase 3, neutral): Smpd3<fro>/Smpd3<fro> PMID:8456819
- Sox11 (SRY (sex determining region Y)-box 11): Sox11<tm1Weg>/Sox11<tm1Weg> PMID:15254231
- Sp7 (Sp7 transcription factor 7): Sp7<tm1Crm>/Sp7<tm1Crm> PMID:11792318
- Spns2 (SPNS lysolipid transporter 2, sphingosine-1-phosphate): Spns2<tm1a(KOMP)Wtsi>/Spns2<tm1a(KOMP)Wtsi>
- Stac3 (SH3 and cysteine rich domain 3): Stac3<tm1a(KOMP)Wtsi>/Stac3<tm1a(KOMP)Wtsi> PMID:23818578
- Tbx18 (T-box18): Tbx18<tm1Akis>/Tbx18<tm1Akis> PMID:15155583; Tbx18<tm1.1Akis>/Tbx18<tm1.1Akis> PMID:15155583; Tbx18<tm1.1Mwmy>/Tbx18<tm1.1Mwmy> PMID:24016759
- Tcf15 (transcription factor 15): Tcf15<tm1Eno>/Tcf15<tm1Eno> PMID:8955271
- Tent5a (terminal nucleotidyltransferase 5A): Tent5a<m1Mhda>/Tent5a<m1Mhda> PMID:26803617; Tent5a<em1(IMPC)Ccpcz>/Tent5a<em1(IMPC)Ccpcz>
- Tgfb2 (transforming growth factor, beta 2): Tgfb2<tm1Doe>/Tgfb2<tm1Doe> PMID:9217007
- Traf4 (TNF receptor associated factor 4): Traf4<tm1Mrio>/Traf4<tm1Mrio> PMID:11943846
- Trps1 (transcriptional repressor GATA binding 1): Trps1<tm1.1Shiv>/Trps1<tm1.1Shiv> PMID:12446778
- Twist1 (twist basic helix-loop-helix transcription factor 1): Twist1<Ska10>/Twist1<Ska10> PMID:15030764
- Uchl4 (ubiquitin carboxyl-terminal esterase L4): Uchl4<em1(IMPC)Ccpcz>/Uchl4<em1(IMPC)Ccpcz>
- Vangl2 (VANGL planar cell polarity 2): Vangl2<Lp>/Vangl2<Lp> PMID:13435227
- Wbp11 (WW domain binding protein 11): Wbp11<em1Gcha>/Wbp11<+> PMID:33276377
- Wdr19 (WD repeat domain 19): Wdr19<twto>/Wdr19<twto> PMID:22228095
- Wnt3a (WNT family member 3A): Wnt3a<em1(IMPC)Ccpcz>/Wnt3a<+>
- Zeb1 (zinc finger E-box binding homeobox 1): Zeb1<tm2Yhi>/Zeb1<tm2Yhi> PMID:9389660
- Zic3 (zinc finger protein of the cerebellum 3): Zic3<tm1Bca>/Zic3<tm1Bca> PMID:11959836; Zic3<tm1Bca>/Y PMID:11959836; Zic3<tm1Bca>/Zic3<+> PMID:11959836
- Zmpste24 (zinc metallopeptidase, STE24): Zmpste24<tm1Sgy>/Zmpste24<tm1Sgy> PMID:15608054
- Zmynd11 (zinc finger, MYND domain containing 11): Zmynd11<em1(IMPC)Wtsi>/Zmynd11<em1(IMPC)Wtsi>

Further genes annotated to more specific terms (128):
- am (amputated)
- Mks1 (MKS transition zone complex subunit 1)
- Jsr (jumbled spine and ribs)
- Dlk1 (delta like non-canonical Notch ligand 1)
- Setd1a (SET domain containing 1A)
- us (urogenital syndrome)
- Cert1 (ceramide transporter 1)
- Rarg (retinoic acid receptor, gamma)
- Bmp2 (bone morphogenetic protein 2)
- rh (rachiterata)
- Ash1l (ASH1 like histone lysine methyltransferase)
- Chtop (chromatin target of PRMT1)
- Npr2 (natriuretic peptide receptor 2)
- Pcsk5 (proprotein convertase subtilisin/kexin type 5)
- Psph (phosphoserine phosphatase)
- Nrarp (Notch-regulated ankyrin repeat protein)
- Sox5 (SRY (sex determining region Y)-box 5)
- Hoxa6 (homeobox A6)
- Hoxc4 (homeobox C4)
- Tgfbr3 (transforming growth factor, beta receptor III)
- Mtf2 (metal response element binding transcription factor 2)
- Cbx2 (chromobox 2)
- Mllt3 (myeloid/lymphoid or mixed-lineage leukemia; translocated to, 3)
- Gli2 (GLI-Kruppel family member GLI2)
- smc (spondylo-metaphyseal chondrodysplasia)
- Uncx (UNC homeobox)
- sb (stub)
- Npat (nuclear protein in the AT region)
- Hoxc9 (homeobox C9)
- Lrp6 (low density lipoprotein receptor-related protein 6)
- Pofut1 (protein O-fucosyltransferase 1)
- Ccp110 (centriolar coiled coil protein 110)
- Map3k4 (mitogen-activated protein kinase kinase kinase 4)
- Zc3hc1 (zinc finger, C3HC type 1)
- Bmper (BMP-binding endothelial regulator)
- Hira (histone cell cycle regulator)
- Tmem107 (transmembrane protein 107)
- Tasp1 (taspase, threonine aspartase 1)
- Flnb (filamin, beta)
- Eya1 (EYA transcriptional coactivator and phosphatase 1)
- dm (diminutive)
- Wfikkn1 (WAP, FS, Ig, KU, and NTR-containing protein 1)
- Fst (follistatin)
- Vrtn (vertebrae development associated)
- 1700067K01Rik (RIKEN cDNA 1700067K01 gene)
- Meox1 (mesenchyme homeobox 1)
- Wdr35 (WD repeat domain 35)
- Bmpr2 (bone morphogenetic protein receptor type 2)
- Bmp4 (bone morphogenetic protein 4)
- Scube3 (signal peptide, CUB domain, EGF-like 3)
- Foxc2 (forkhead box C2)
- Bpnt2 (3'(2'), 5'-bisphosphate nucleotidase 2)
- Gt(ROSA)26Sor (gene trap ROSA 26, Philippe Soriano)
- skax1
- Sf3b4 (splicing factor 3b, subunit 4)
- Hoxd4 (homeobox D4)
- Scmh1 (Scm polycomb group homolog 1)
- Tulp4 (TUB like protein 4)
- Evc (EvC ciliary complex subunit 1)
- Bmp7 (bone morphogenetic protein 7)
- Wnt7a (WNT family member 7A)
- Msgn1 (mesogenin 1)
- T (brachyury, T-box transcription factor T)
- Kmt2a (lysine (K)-specific methyltransferase 2A)
- Fgf9 (fibroblast growth factor 9)
- Rai1 (retinoic acid induced 1)
- Brd2 (bromodomain containing 2)
- Pitx2 (paired-like homeodomain transcription factor 2)
- Ttc21b (tetratricopeptide repeat domain 21B)
- Ripply2 (ripply transcriptional repressor 2)
- Kat2a (K(lysine) acetyltransferase 2A)
- srt
- Cyp26a1 (cytochrome P450, family 26, subfamily a, polypeptide 1)
- Tfap2a (transcription factor AP-2, alpha)
- Tulp3 (TUB like protein 3)
- Smg9 (SMG9 nonsense mediated mRNA decay factor)
- Polr1e (polymerase (RNA) I polypeptide E)
- Sh3pxd2a (SH3 and PX domains 2A)
- Setd5 (SET domain containing 5)
- Cirsr (corepressor of RBPJ and splicing regulator)
- Smarcad1 (SNF2 related chromatin remodeling ATPase with DExD box 1)
- Xylt1 (xylosyltransferase 1)
- Adamts3 (ADAM metallopeptidase with thrombospondin type 1 motif 3)
- Dmrt2 (doublesex and mab-3 related transcription factor 2)
- Coro1c (coronin, actin binding protein 1C)
- Ssbp3 (single-stranded DNA binding protein 3)
- Atp11a (ATPase, class VI, type 11A)
- Tert (telomerase reverse transcriptase)
- Hoxa9 (homeobox A9)
- Nacc1 (nucleus accumbens associated 1, BEN and BTB (POZ) domain containing)
- Hoxa4 (homeobox A4)
- Tcof1 (treacle ribosome biogenesis factor 1)
- Dym (dymeclin)
- Deaf1 (DEAF1, transcription factor)
- Mbtd1 (mbt domain containing 1)
- Hoxd8 (homeobox D8)
- Pds5b (PDS5 cohesin associated factor B)
- Ano6 (anoctamin 6)
- Dusp4 (dual specificity phosphatase 4)
- Phf19 (PHD finger protein 19)
- Atpaf2 (ATP synthase mitochondrial F1 complex assembly factor 2)
- Rf (rib fusion)
- ur (urogenital)
- Dbn1 (drebrin 1)
- Kif7 (kinesin family member 7)
- Hoxb7 (homeobox B7)
- b2b1249Clo
- Wnt5a (WNT family member 5A)
- Zbtb16 (zinc finger and BTB domain containing 16)
- Camsap3 (calmodulin regulated spectrin-associated protein family, member 3)
- Mir196a-1 (microRNA 196a-1)
- Pcgf6 (polycomb group ring finger 6)
- Pgap1 (post-GPI attachment to proteins 1)
- Evc2 (EvC ciliary complex subunit 2)
- Zfp950 (zinc finger protein 950)
- Ptk7 (PTK7 protein tyrosine kinase 7)
- Hoxc10 (homeobox C10)
- Polb (polymerase (DNA directed), beta)
- Sc5d (sterol-C5-desaturase)
- Tbx6 (T-box 6)
- Axin1 (axin 1)
- Ring1 (ring finger protein 1)
- Schip1 (schwannomin interacting protein 1)
- Hoxb9 (homeobox B9)
- St18 (suppression of tumorigenicity 18)
- Hoxa10 (homeobox A10)
- Rps7 (ribosomal protein S7)
- Ndc1 (NDC1 transmembrane nucleoporin)

Identifier: MP:0000150
Parent terms: is a abnormal thoracic cage morphology
Child terms with annotated genes: absent proximal rib (4); rib bifurcation (32); rib fusion (89); increased rib number (46); abnormal rib development (19); decreased rib number (60); long ribs (2); short ribs (30); splayed ribs (6); thin ribs (9); rib fractures (4); wide ribs (3); truncated ribs (5); abnormal cervical rib (17)
